# NCI-H2081

Organism: Homo sapiens
Source: Harmonizome dataset COSMIC Cell Line Gene Mutation Profiles
Set type: cell line
Association: gene-cell line associations by mutation of gene in cell line
Measurement: gene mutation by data aggregation

disease: carcinoma; classic small cell lung cancer (lung primary) (Cell Line Ontology, CLO_0008046)

Genes (550):
ZNF74, TMPRSS11B, FGF23, TNXB, CACHD1, ANKRD30A, SLC6A19, MAP3K12, CNTNAP5, MYO5B, KRT83, CSMD3, AKR1C4, HHLA1, EXPH5, PTH1R, GRK7, ARCN1, TARS3, KIF5B, PCDHGA2, FGFR2, ANKK1, ZNF317, KIF1A,
SV2C, GARS1, RP1L1, TAF1L, KCNN4, AGRN, CARD10, AHCTF1, PCDH8, PANX3, GATB, LILRB5, TIMM17A, MAGEA6, AMDHD2, MAU2, F8, TNN, ZNF609, SULF2, ZNF318, PSG4, GJA3, STAT2, CDH11,
ATP13A1, CDH18, ZFHX4, DNAH17, POLR3D, TACR1, MBTPS2, TNFRSF8, OR4C5, STK4, APEX2, CES1, BIRC5, CAPN9, GPR155, TRIM11, ZNF665, UNC13C, HAUS6, CASKIN1, CCT5, MMUT, FRMPD4, WWP1, SLC25A41,
DAXX, LPA, PXDNL, CGB2, PTPRT, PSG1, MAN2A2, AQP1, NCAM2, JMJD1C, MUC5AC, ZNF536, CCIN, MACF1, ULK4, PNISR, IDS, SEPTIN14, BECN1, XIRP2, CFHR5, MAGEC1, MBD3L2, CMTM1, DMWD,
SLC16A11, OR2F1, GABRA2, SCN4A, CEP43, LIME1, SRPK3, FAR2, RIMBP2, CDC7, SPOCD1, STIP1, MYH2, SAMD4A, ANKRD11, TTC16, RGS13, OR4C3, KCNJ4, CLASP1, LAPTM4B, OR2L3, ZNF804B, TIMP1, FSD2,
CD99L2, CRACD, KRTAP10-1, IGSF10, TSHB, MAPK6, OR4D11, BICRA, PPCDC, YLPM1, NR2E1, NCBP1, GMPS, MUC16, FLNA, UGT2B10, WFDC12, ARHGAP27, LRP5, PREX2, PDE4DIP, PCDH12, PAFAH2, ANO10, ZNF407,
VPS50, TECPR1, NIBAN1, THSD7A, SLIT3, DHX37, CARD6, NAGA, DAB2IP, GATAD2A, FAM47B, EIF2AK4, ALDH7A1, ZC3H6, IGSF1, SERPINF2, MAP3K5, NBPF10, LSG1, NXF3, ARHGEF25, KAZN, ITGA11, TDRD5, DOCK6,
SAMD9L, LAIR1, HRNR, CCDC15, MLPH, LAMC3, UGT2B11, DPP10, DUS1L, MASP1, USP2, NPAS2, ARMCX1, SCN5A, AGBL5, FRMD1, ZNF678, MTMR12, ZNF99, GUCY2F, RB1, INSC, TBC1D14, GBP6, NAP1L6P,
NDUFV1, PDPR, ACHE, RNASET2, PKHD1, SLC39A14, KEAP1, CLTRN, CAPN6, KLF17, AXDND1, TSPAN9, NFATC2, PPP1R12A, HS2ST1, SCUBE2, FMN2, OR51B6, RARS2, CD96, RGPD8, KRTAP10-10, FNDC8, CDH1, PLPPR1,
CEP104, ZNF804A, CD69, ABCA13, DYNC2H1, OR5T2, LY6D, STS, IGHV1OR21-1, LCT, PARP12, WDR33, ZMYM3, LIN37, ESRRG, UHMK1, F12, ADAMTS6, ANKRD18B, TCHH, WDR90, RFX3, ZNF217, SRPX, ZNF473,
TIE1, PKHD1L1, DNAH7, ADRM1, POM121, BMP8B, PAMR1, FLG, SCN1A, NLRP3, ARAF, SP7, PCDHGB1, CEP192, IL22, EPHB2, CHODL, CNRIP1, WNK3, TMEM132D, CDH8, ITPKC, NRROS, ABCB5, SLBP,
NKAPL, DGKG, CBLL1, MAGI1, MID1, IL18RAP, EYS, NUCB1, TRIP12, UBA6, GRIA3, MYH15, CSMD2, OR6C70, CHRNA3, PKDREJ, PUS7L, PCDHG@, FAM135B, SCAPER, DSG4, DNAAF1, TEP1, MS4A6E, XAB2,
KCTD9P2, FOXJ1, DGKE, STK39, WDR49, FBXW5, FMR1, NIPBL, PCDHB5, ARID5B, ABCC9, HYDIN, U2AF2, ATAD3A, COL4A6, FANCL, BAG6, PDE10A, ZNF311, MAP7D3, BMP2K, GRIN2B, CD163, TET3, ZBTB7B,
LPAR2, TGFBR2, TG, ADAM7, PPAT, PTEN, SIRPA, USP6NL, MECR, SLC27A3, TRIM59, RFXANK, PNPLA5, CCDC22, OTOR, SYNE1, EGR3, MCUB, PUM2, DOCK3, DPYD, GNAZ, ARID2, LLGL2, PDIA5,
MTMR2, ANK2, GPR148, DDX54, MUC5B, SASS6, HMGCS1, BEX1, OR5K1, PEX1, ZNF93, MAGED2, NEDD4, RNF111, CD276, SSBP1, MYO6, PNPLA7, KDM2B, POGK, GJA5, GRAMD1C, PLEKHH2, TOX2, EXOSC9,
NAV3, NEUROD4, ALS2CL, PCNX2, CACNA1S, SPTA1, EHMT2, HERC1, ATAD2, MAS1, NOTCH3, PIK3CB, OR2M4, GALNT4, CRISPLD1, MAGEB3, TMEM87A, AVL9, ARHGEF40, DNAH9, SLC34A2, ZBTB17, NLGN4X, COL1A1, INHBE,
FIGN, SUZ12, COBL, ABCA7, ASCC3, TAAR5, LYPD4, TRIM21, PPEF1, EOMES, PARM1, CDC40, MOB1B, SEC31A, KRT37, H4C3, ADAMTS16, THADA, MYT1L, HLA-C, CSAG4, SCP2, EMILIN3, IL12RB1, ALAS2,
PCDHA2, PTGDR, MUC4, PLEKHG4B, ARSF, DTX4, CERS3, TPO, PF4, CTDP1, PAGE2, DNAJB7, BTNL3, KMT2D, BCL6B, ZBTB45, NEXMIF, SPTLC3, TTK, NEK4, AMOTL2, CLSTN2, ZNF177, ATR, DCX,
RPE65, HOXA5, NXPH4, CCDC40, CEP350, BCAS1, STXBP5, PROM2, ZNF20, TAS2R16, KIAA0232, PTPN1, MICALL1, GON4L, ENTPD8, LRSAM1, ZNG1A, FSIP1, TBX18, USP10, RORB, MCL1, GIMAP1, HLA-A, ARSH,
HDGF, RNF167, CAPZB, TTN, CFB, FOXD4, PPP4R3B, RCAN1, SPHKAP, TXK, FZD9, CCDC18, SOHLH2, COL5A3, FCGBP, SLITRK2, CAPN15, CLEC1B, FUCA1, MAMLD1, KIF21A, ZSCAN20, EML6, PLCZ1, OR1Q1,
LILRB4, OXCT2, KIAA0825, BAZ2A, DRD1, FRMPD3, CD1C, NOP58, PRB3, PIGX, CAMKV, KLHL30, GK5, EMP2, ZKSCAN5, OC90, ZNF534, LNX1, ZNF583, CAB39L, CFL1, BCO2, NUP188, CAPN2, CAVIN3,
FBXO11, IGF2BP1, VEPH1, KMT2C, UNC5B, RTN4R, USP40, ENPP7, ATRX, ZDHHC15, XIAP, DOCK4, ERICH6, PTPRU, PCDHB7, SND1, KRTAP4-6, CUL3, CCDC144A, MUC12, ADGRL3, BIRC6, H4C6, PTPN13, MUC17
